Organism: Caenorhabditis elegans
Source: WormBase phenotype annotations

Genes whose perturbation gives this phenotype (3):
- glo-1 (Ras-related protein Rab): (allele) WBPaper00040622
- glo-3 (Gut granule LOss): (allele) WBPaper00040622
- pgp-2 (ABC-type xenobiotic transporter): (allele) WBPaper00040622

Phenotype: hypersensitive to zinc deficiency
Animals exhibit detrimental responses to zinc deficiency more readily than control animals
Identifier: WBPhenotype:0002248
Parent terms: is a zinc homeostasis variant
